microRNA set: SREBP signaling pathway
Species: Homo sapiens
Database: miEAA, miRPathDB GO Biological process mature

microRNAs (1):
- hsa-miR-30c-5p
